Disease: Prader-Willi syndrome
Species: Caenorhabditis elegans
Database: Alliance of Genome Resources disease annotations
Description: A chromosomal disease that is characterized by weak muscle tone, feeding difficulties, poor growth, and delayed development. Beginning in childhood, affected individuals develop an insatiable appetite, which leads to chronic overeating and obesity.
Identifier: DOID:11983
Synonyms: Labhart Willi Prader Fanconi syndrome; Labhart Willi Syndrome; Prader Labhart Willi Syndrome; PWS; Royer's Syndrome; Royers Syndrome
Parent terms: is a chromosomal disease; is a intellectual disability; is a syndrome; is a Multiple Abnormalities; is a obesity
Child terms with annotated genes: Schaaf-Yang syndrome (1)
Evidence codes: IEA electronic annotation

Associated genes (2):
- snr-2 (putative small nuclear ribonucleoprotein-associated protein B): implicated via orthology, IEA based on Snrpn (Mmu); IEA based on SNRPN (Hsa)
- ser-1 (G-protein coupled receptors family 1 profile domain-containing protein): implicated via orthology, IEA based on Htr2c (Mmu)

Further genes annotated to more specific terms (1):
gex-2
